positive regulation of RNA polymerase II transcription preinitiation complex assembly
Bos taurus, Gene Ontology annotations

Any process that activates or increases the frequency, rate or extent of RNA polymerase II transcriptional preinitiation complex assembly.

Identifier: GO:0045899
Synonyms: positive regulation of RNA polymerase II transcriptional pre-initiation complex assembly; positive regulation of RNA polymerase II transcriptional pre-initiation complex biosynthesis; positive regulation of RNA polymerase II transcriptional preinitiation complex assembly; positive regulation of RNA polymerase II transcriptional preinitiation complex formation; up regulation of RNA polymerase II transcriptional preinitiation complex assembly; up-regulation of RNA polymerase II transcriptional preinitiation complex assembly
Parent terms: is a positive regulation of protein-containing complex assembly; is a regulation of RNA polymerase II transcription preinitiation complex assembly; is a positive regulation of transcription initiation by RNA polymerase II
Regulates: positively regulates RNA polymerase II preinitiation complex assembly
Aspect: biological process
Evidence codes: IBA biological aspect of ancestor

Genes annotated directly (1):
- PSMC6 (proteasome 26S subunit, ATPase 6): involved in, IBA
